Organism: Rattus norvegicus
Source: DrugCentral

Targets (6):
- Adra1a (adrenoceptor alpha 1A): pKi 8.3; gpcr
- Adra1b (adrenoceptor alpha 1B): pKi 8.3; gpcr
- Adra1d (adrenoceptor alpha 1D): pKi 8.3; gpcr
- Adra2a (adrenoceptor alpha 2A): pKi 10.82; gpcr
- Adra2b (adrenoceptor alpha 2B): pKi 10.82; gpcr
- Adra2c (adrenoceptor alpha 2C): pKi 10.82; gpcr

Compound: dexmedetomidine
